Organism: Macaca mulatta
Source: Gene Ontology annotations
Aspect: biological process
Evidence codes: IEA electronic annotation

Genes annotated directly (1):
- LHX1 (LIM homeobox 1): involved in, IEA

GO term: uterine epithelium development
The progression of an epithelium of the uterus over time from its initial formation to the mature structure. An epithelium is a tissue that covers the internal or external surfaces of an anatomical structure.
Identifier: GO:0035847
Synonyms: uterus epithelial development
Parent terms: is a oviduct epithelium development; part of uterus development
